PMC8479169-DataSheet 1.docx-1-Table S2 DDR-related Genes And Functional Pathways Enrolled 2 DDR1
Homo sapiens, Enrichr library Rummagene kinases

Study: PMC8479169
Set type: gene sets mined from supplementary tables of open-access papers
Resource: https://rummagene.com/

Genes (22):
- BLM (BLM RecQ like helicase)
- RAD51B (RAD51 paralog B)
- RAD50 (RAD50 double strand break repair protein)
- BRCA2 (BRCA2 DNA repair associated)
- POLQ (DNA polymerase theta)
- RAD51 (RAD51 recombinase)
- BARD1 (BRCA1 associated RING domain 1)
- WRN (WRN RecQ like helicase)
- BAP1 (BRCA1 associated deubiquitinase 1)
- RAD51D (RAD51 paralog D)
- RECQL4 (RecQ like helicase 4)
- XRCC3 (X-ray repair cross complementing 3)
- MRE11 (MRE11 double strand break repair nuclease)
- RAD54L (RAD54 like)
- RAD51C (RAD51 paralog C)
- HR (HR lysine demethylase and nuclear receptor corepressor)
- BRIP1 (BRCA1 interacting DNA helicase 1)
- PALB2 (partner and localizer of BRCA2)
- RAD54B (RAD54 homolog B)
- RAD52 (RAD52 DNA repair protein)
- BRCA1 (BRCA1 DNA repair associated)
- NBN (nibrin)
